Organism: Homo sapiens
Source: miEAA, NPInter mature

microRNAs (9):
- hsa-miR-145-3p
- hsa-miR-149-3p
- hsa-miR-3064-3p
- hsa-miR-326
- hsa-miR-330-3p
- hsa-miR-485-3p
- hsa-miR-5195-3p
- hsa-miR-6504-3p
- hsa-miR-6884-5p

microRNA set: NONHSAG053859
